Organism: Homo sapiens
Source: Harmonizome dataset HMDB Metabolites of Enzymes
Set type: metabolite
Association: protein-metabolite associations by manual literature curation
Measurement: association by literature curation

Genes (34):
APOA1 APOA4 APOA5 APOB APOC3 APOE CD36 CEL CES1 CETP CPT1A CPT1B CPT2 DGAT1 DGAT2 LIPA LIPC LIPE LIPF LIPG LPL MGLL MOGAT1 MOGAT2 MOGAT3
MTTP P4HB PLB1 PNLIP PNLIPRP1 PNLIPRP2 PNPLA3 PNPLA4 SLC27A1

Gene set: TG(20:1(11Z)/22:2(13Z,16Z)/20:3(5Z,8Z,11Z))
Link: http://www.hmdb.ca/metabolites/HMDB50681
